GO term: alpha-amylase activity
Species: Gallus gallus
Database: Gene Ontology annotations
Description: Catalysis of the endohydrolysis of (1->4)-alpha-D-glucosidic linkages in polysaccharides containing three or more alpha-(1->4)-linked D-glucose units.
Identifier: GO:0004556
Parent terms: is a amylase activity
Aspect: molecular function
Evidence codes: IBA biological aspect of ancestor; IEA electronic annotation

Genes annotated directly (2):
- AMY1A (amylase, alpha 1A; hepatic): enables, IEA; IBA
- AMY2A (amylase, alpha 2A (pancreatic)): enables, IEA; IBA
